Organism: Homo sapiens
Source: Alliance of Genome Resources disease annotations
Evidence codes: IAGP association of genotype and phenotype; IEA electronic annotation

Associated genes (1):
- SERPINF2 (serpin family F member 2): implicated, IAGP | implicated via orthology, IEA based on Serpinf2 (Mmu)

Disease: alpha-2-plasmin inhibitor deficiency
A hemorrhagic disease that has material basis in mutation in the PLI gene. It is characterized by a hemorrhagic tendency presenting from childhood with prolonged bleeding and ecchymoses following minor trauma and spontaneous bleeding episodes.
Identifier: DOID:0060601
Synonyms: antiplasmin deficiency; anti-plasmin deficiency, congenital; antiplasmin deficiency, congenital; plasmin inhibitor deficiency; SERPINF2-related condition
Parent terms: is a autosomal recessive disease; is a hemorrhagic disease
